Organism: Mus musculus
Source: Gene Ontology annotations
Aspect: biological process
Evidence codes: IBA biological aspect of ancestor; IEA electronic annotation; IMP mutant phenotype; ISO sequence orthology; ISS sequence or structural similarity

Genes annotated directly (4):
- Prdm9 (PR domain containing 9): acts upstream of or within, IMP PMID:20044538; IMP PMID:22028627; ISO | involved in, IBA; IEA
- Rad51ap1 (RAD51 associated protein 1): involved in, ISS; ISO
- Redic1 (regulator of DNA class I crossover intermediates 1): involved in, IMP PMID:37612290
- Ube2b (ubiquitin-conjugating enzyme E2B): acts upstream of or within, IMP PMID:12556476

GO term: positive regulation of reciprocal meiotic recombination
Any process that increases the frequency, rate or extent of recombination during meiosis. Reciprocal meiotic recombination is the cell cycle process in which double strand breaks are formed and repaired through a double Holliday junction intermediate.
Identifier: GO:0010845
Parent terms: is a regulation of reciprocal meiotic recombination; is a positive regulation of meiotic nuclear division; is a positive regulation of DNA recombination
Regulates: positively regulates reciprocal meiotic recombination
